Organism: Homo sapiens
Source: Harmonizome
Protein domains predicted for gene products based on sequence similarity to known domain signatures

POLD3 (DNA polymerase subunit Cdc27)
SBK1 (Serine/threonine-protein kinase, Sbk1)
POLK (DNA polymerase type-Y, HhH motif)
RNF139, RNF145 (TRC8 N-terminal domain)
REPS1 (RalBP1-associated Eps domain-containing protein 1)
COL18A1 (Domain of unknown function DUF959, collagen XVIII, N-terminal)
ITGB2 (Integrin beta-2 subunit)
EPRS1 (Proline-tRNA ligase, class IIa, archaeal-type)
DTYMK (Thymidylate kinase, conserved site)
SLC10A3 (Solute carrier family 10 member 3)
GABRG1, GABRG2, GABRG3 (Gamma-aminobutyric-acid A receptor, gamma subunit)
GLG1 (Cysteine-rich Golgi apparatus protein 1 repeat, eukaryote)
STIMATE (Protein of unknown function DUF3661, vaculolar transmembrane)
CSF2RA, IL13RA1, IL13RA2, IL3RA, IL5RA (Short hematopoietin receptor, family 2, conserved site)
EGFR, ERBB2, ERBB3, ERBB4 (Tyrosine protein kinase, EGF/ERB/XmrK receptor)
NMRAL1 (NmrA-like domain)
SBDS (Ribosome maturation protein SBDS)
PTGER1, PTGER3, PTGER4 (Prostaglandin DP receptor)
ADSS2, ADSS1 (Adenylosuccinate synthase, active site)
FBXO10 (Periplasmic copper-binding protein NosD, beta helix domain)
GABRA1 (Gamma-aminobutyric-acid A receptor, alpha 1 subunit)
NREP (Neuronal protein 3.1)
MED12, MED12L (Mediator complex, subunit Med12, catenin-binding)
REEP1, REEP2, REEP3, REEP4, REEP5, REEP6 (TB2/DP1/HVA22-related protein)
AARS1, AARS2 (Alanine-tRNA ligase, eukaryota/bacteria)
NCKAP5, NCKAP5L (Nck-associated protein 5-like)
XRCC4 (DNA repair protein XRCC4)
ZNF518B (Zinc finger protein 518B)
ZDHHC17 (Palmitoyltransferase ZDHHC17)
NOS1, NOS2, NOS3 (Nitric-oxide synthase, eukaryote)

Collection: InterPro Predicted Protein Domain Annotations
